Organism: Homo sapiens
Source: CellMarker 2.0
Tissue: Brain
Condition: normal

Marker genes (23):
- ABCC9 (ATP binding cassette subfamily C member 9): experiment (PMID 32961131, 35084939)
- alpha-SMA: experiment (PMID 24418464)
- AMBP (alpha-1-microglobulin/bikunin precursor): reported as ITI; experiment (PMID 31042697); review (PMID 35236372)
- BMP4 (bone morphogenetic protein 4): experiment (PMID 34340718)
- CD19 (CD19 molecule): experiment (PMID 32961131)
- CD248 (CD248 molecule): experiment (PMID 32961131)
- COL1A1 (collagen type I alpha 1 chain): review (PMID 33510160)
- COL1A2 (collagen type I alpha 2 chain): review (PMID 33510160)
- COL3A1 (collagen type III alpha 1 chain): review (PMID 33510160)
- CSPG4 (chondroitin sulfate proteoglycan 4): reported as NG2; experiment (PMID 25360079, 32961131)
- FOXC1 (forkhead box C1): experiment (PMID 32961131)
- FOXC2 (forkhead box C2): experiment (PMID 34390642)
- FOXF2 (forkhead box F2): experiment (PMID 32961131)
- HIGD18: experiment (PMID 32961131)
- KAT14 (lysine acetyltransferase 14): reported as ATAC2; review (PMID 33510160)
- KCNJ8 (potassium inwardly rectifying channel subfamily J member 8): experiment (PMID 32961131, 35084939)
- KLF-3: experiment (PMID 34459315)
- MAFF (MAF bZIP transcription factor F): experiment (PMID 34459315)
- PDGFR-β: experiment (PMID 31796114, 34340718)
- PDGFRB (platelet derived growth factor receptor beta): experiment (PMID 32961131, 34281603, 34390642); review (PMID 32976581)
- PDGFRβ: experiment (PMID 34459315)
- RGS5 (regulator of G protein signaling 5): experiment (PMID 32961131, 33723434)
- αSMA: experiment (PMID 34340718)

Cell type: Pericyte, Brain
Cell Ontology: CL:0000669
Papers: Brain capillary pericytes contribute to the immune defense in response to cytokines or LPS in vitro. Brain research 2014 (PMID 24418464) | The contribution of CXCL12-expressing radial glia cells to neuro-vascular patterning during human cerebral cortex development. Frontiers in neuroscience 2014 (PMID 25360079) | Single-cell transcriptomic analysis of Alzheimer's disease. Nature 2019 (PMID 31042697) | The amyloid-β degradation intermediate Aβ34 is pericyte-associated and reduced in brain capillaries of patients with Alzheimer's disease. Acta neuropathologica communications 2019 (PMID 31796114) | Single-Cell Analyses Identify Brain Mural Cells Expressing CD19 as Potential Off-Tumor Targets for CAR-T Immunotherapies. Cell 2020 (PMID 32961131) | STAB: a spatio-temporal cell atlas of the human brain. Nucleic acids research 2020 (PMID 32976581) | Single-cell transcriptomic reveals molecular diversity and developmental heterogeneity of human stem cell-derived oligodendrocyte lineage cells. Nature communications 2021 (PMID 33510160) | Single-cell atlas of early human brain development highlights heterogeneity of human neuroepithelial cells and early radial glia. Nature neuroscience 2021 (PMID 33723434)
